microRNA set: NONHSAG022204
Species: Homo sapiens
Database: miEAA, NPInter precursor

microRNAs (2):
hsa-mir-107, hsa-mir-6838
